# plasma membrane lactate transport

Organism: Macaca mulatta
Source: Gene Ontology annotations
Aspect: biological process
Evidence codes: IBA biological aspect of ancestor; IEA electronic annotation

The directed movement of lactate across a plasma membrane.

Genes annotated directly (2):
- SLC16A1 (solute carrier family 16 member 1): involved in, IBA; IEA
- SLC16A7 (solute carrier family 16 member 7): involved in, IBA

Identifier: GO:0035879
Synonyms: lactate plasma membrane transport
Parent terms: is a lactate transmembrane transport
